# SERUM RESPONSE FB UP

Organism: Homo sapiens
Source: SignatureDB (Staudt laboratory)

Genes (198):
- ACTL6A
- ADAMTS1
- ADCY3
- ALKBH7
- BCCIP
- BRCA2
- BRIP1
- C11orf24
- FAM216A
- SPRYD7
- TEX30
- CMC2
- C19orf48P
- CMSS1
- CBX1
- CCT5
- CDCA4
- CDK2
- CPAP
- CENPN
- CEP78
- CHEK1
- CKLF
- COPS6
- COQ2
- CORO1C
- COTL1
- CRAMP1
- DBF4
- DBNDD1
- DCBLD2
- DCK
- DCLRE1B
- DHFR
- DLEU1
- DLEU2
- DUT
- DYNLT1
- EBNA1BP2
- EEF1E1
- EIF2AK1
- EIF4EBP1
- EIF4G1
- EMP2
- ENO1
- EPHB1
- ERLIN1
- EXOSC8
- EZR
- F3
- FAM167A
- FARSA
- FARSB
- FLNC
- GGH
- GLRX3
- GNG11
- GPLD1
- H2AZ1
- HAS2
- HMGB1
- HMGN2
- HNRNPA2B1
- HNRNPR
- HYLS1
- ID2
- ID3
- IFRD2
- IL7R
- IMP4
- IPO4
- ITGA6
- EMC1
- KRR1
- LMNB2
- LOC254100
- LOC285378
- LOXL2
- LRRC40
- LSM4
- LYAR
- MAGOHB
- MAP3K8
- MAPRE1
- MARVELD2
- MCM3
- MCM7
- MCTS1
- MET
- MKKS
- MRPL12
- MRPL37
- MRPS16
- MRPS28
- MRTO4
- MSN
- MT1A
- MT3
- MTHFD1
- MYBL1
- MYBL2
- MYCBP
- MYL6
- NHP2
- NLN
- NME1
- NOP16
- NPTN
- NUDT1
- NUDT15
- NUP107
- NUP35
- NUP85
- NUP93
- NUP58
- NUTF2
- PA2G4
- PCSK7
- PDAP1
- PDIA4
- PDLIM7
- PFKP
- PFN1
- PGM2
- PITPNC1
- PLAUR
- PLG
- PLK4
- PLOD2
- PNN
- PNO1
- POLE2
- POLR3K
- PPAT
- PPIH
- PSMA7
- PSMC3
- PSMD12
- PSMD14
- PSMD2
- PTS
- RBM4
- RBMX
- RFC3
- RGS8
- RHOC
- RNASEH2A
- RNF138
- RNF41
- RPL9
- RPN1
- RPP40
- RUVBL1
- SAR1B
- SDC1
- SH3BP5L
- SKA1
- SLC16A1
- SMC2
- SMS
- SMURF2
- SNRPA
- SNRPA1
- SNRPB
- SNRPC
- SNRPD1
- SNRPE
- SRM
- SRSF2
- SSR3
- STK17A
- STRA13
- TAGLN
- ELOC
- TFPI2
- TIMM50
- TMEM130
- NDC1
- TNFRSF12A
- TOMM40
- TPI1
- TPM1
- TPM2
- TPRKB
- TRA2B
- TUBA4A
- TUBG1
- UAP1
- UBE2J1
- UCK2
- UMPS
- VDAC1
- VTA1
- WDHD1
- WDR54
- WDR77
- WSB2
- ZWILCH
